microRNA set: MPDU1
Species: Homo sapiens
Database: miEAA, NPInter mature

microRNAs (7):
hsa-miR-139-3p hsa-miR-454-3p hsa-miR-9-5p hsa-miR-126-3p hsa-miR-3194-5p hsa-miR-296-3p hsa-miR-382-5p
